Organism: Escherichia coli K-12
Source: Gene Ontology annotations
Aspect: molecular function
Evidence codes: IBA biological aspect of ancestor; IDA direct assay; IEA electronic annotation

Genes annotated directly (3):
- prfC (peptide chain release factor RF3): enables, IEA
- prfA (peptide chain release factor RF1): enables, IDA PMID:17932046; IDA PMID:4879404; IEA
- RF2: enables, IDA PMID:4879404; IEA; IBA

GO term: translation release factor activity, codon specific
A translation release factor that is specific for one or more particular termination codons; acts at the ribosomal A-site and require polypeptidyl-tRNA at the P-site.
Identifier: GO:0016149
Parent terms: is a translation release factor activity
